Metaphyseal cupping
Homo sapiens, Human Phenotype Ontology gene annotations

Metaphyseal cupping refers to an inward bulging of the metaphyseal profile giving the metaphysis a cup-like appearance.

Identifier: HP:0003021
Parent terms: is a Abnormal metaphysis morphology
Child terms with annotated genes: Metaphyseal cupping of metacarpals (4); Metaphyseal cupping of proximal phalanges (2)

Genes with this phenotype in their diseases (20):
- COL2A1 (collagen type II alpha 1 chain): Torrance type platyspondylic dysplasia (OMIM:151210); Platyspondylic dysplasia, Torrance type (ORPHA:85166, very frequent)
- PEX5 (peroxisomal biogenesis factor 5): rhizomelic chondrodysplasia punctata type 5 (OMIM:616716, 1/4)
- MMP13 (matrix metallopeptidase 13): spondyloepimetaphyseal dysplasia, Missouri type (OMIM:602111)
- CYP27B1 (cytochrome P450 family 27 subfamily B member 1): vitamin D-dependent rickets, type 1A (OMIM:264700, 1/1)
- RMRP (RNA component of mitochondrial RNA processing endoribonuclease): cartilage-hair hypoplasia (OMIM:250250)
- GPX4 (glutathione peroxidase 4): spondylometaphyseal dysplasia, Sedaghatian type (OMIM:250220)
- LBR (lamin B receptor): Greenberg dysplasia (OMIM:215140); regressive spondylometaphyseal dysplasia (OMIM:618019, 1/1)
- INPPL1 (inositol polyphosphate phosphatase like 1): opsismodysplasia (OMIM:258480, 9/9)
- RMP64 (ribonuclease MRP subunit p64): anauxetic dysplasia 3 (OMIM:618853, 4/4)
- BNIP1 (BCL2 interacting protein 1): spondyloepiphyseal dysplasia, Holling type (OMIM:621345, 1/1)
- COL10A1 (collagen type X alpha 1 chain): Metaphyseal chondrodysplasia, Schmid type (ORPHA:174, very frequent)
- TRIP11 (thyroid hormone receptor interactor 11): Odontochondrodysplasia 1 (OMIM:184260)
- PTH1R (parathyroid hormone 1 receptor): metaphyseal chondrodysplasia, Jansen type (OMIM:156400); Blomstrand lethal chondrodysplasia (ORPHA:50945, very frequent)
- PCYT1A (phosphate cytidylyltransferase 1A, choline): spondylometaphyseal dysplasia-cone-rod dystrophy syndrome (OMIM:608940, 8/8)
- IDH1 (isocitrate dehydrogenase (NADP(+)) 1): Metaphyseal chondromatosis with D-2-hydroxyglutaric aciduria (ORPHA:99646, frequent)
- PAM16 (presequence translocase associated motor 16): autosomal recessive spondylometaphyseal dysplasia, Megarbane type (OMIM:613320)
- COL11A2 (collagen type XI alpha 2 chain): fibrochondrogenesis 2 (OMIM:614524, 1/2)
- ALPL (alkaline phosphatase, biomineralization associated): infantile hypophosphatasia (OMIM:241500)
- HDAC6 (histone deacetylase 6): X-linked dominant chondrodysplasia, Chassaing-Lacombe type (OMIM:300863)
- CYP3A4 (cytochrome P450 family 3 subfamily A member 4): vitamin D-dependent rickets, type 3 (OMIM:619073, 2/2)

Further genes annotated to more specific terms (1):
AIFM1
